Arachidonate Epoxygenase / Epoxide Hydrolase(Homo sapiens)
Homo sapiens, Harmonizome dataset WikiPathways Pathways 2014

Link: http://www.wikipathways.org/instance/WP678_r71506
Set type: pathway

Genes (7):
COX5A, COX8A, CYP2C8, CYP2C9, CYP2J2, EPHX2, GSTP1
